# absent marginal zone B cells

Organism: Mus musculus
Source: Mouse Genome Informatics, Mammalian Phenotype annotations of single-gene genotypes

absence of CD23-negative, CD21-positive B cells of the marginal zone of the spleen expressing a B cell receptor usually reactive to bacterial cell wall components or senescent self components such as oxidized-LDL

Genes whose perturbation gives this phenotype (7):
- Dock8 (dedicator of cytokinesis 8): Dock8<m2Anu>/Dock8<m2Anu>
- Lta (lymphotoxin A): Lta<hlb382>/Lta<hlb382> PMID:18384745
- Ltbr (lymphotoxin B receptor): Ltbr<tm1Kpf>/Ltbr<tm1Kpf> PMID:9697836
- Nfkbid (nuclear factor of kappa light polypeptide gene enhancer in B cells inhibitor, delta): Nfkbid<m1Btlr>/Nfkbid<m1Btlr> PMID:22761313
- Nkx2-3 (NK2 homeobox 3): Nkx2-3<tm1Hha>/Nkx2-3<tm1Hha> PMID:10790368
- Tnfrsf13c (tumor necrosis factor receptor superfamily, member 13c): Tnfrsf13c<tm1Msc>/Tnfrsf13c<tm1Msc> PMID:15294946; Tnfrsf13c<tm1Mass>/Tnfrsf13c<tm1Mass> PMID:15294936
- Zeb1 (zinc finger E-box binding homeobox 1): Zeb1<m1Btlr>/Zeb1<m1Btlr> PMID:22761313

Identifier: MP:0008183
Synonyms: absent MZB cell
Parent terms: is a decreased marginal zone B cell number
